GO term: fungal-type vacuole membrane
Species: Aspergillus nidulans FGSC A4
Database: Gene Ontology annotations
Description: The lipid bilayer surrounding a vacuole, the shape of which correlates with cell cycle phase. The membrane separates its contents from the cytoplasm of the cell. An example of this structure is found in Saccharomyces cerevisiae.
Identifier: GO:0000329
Synonyms: membrane of vacuole with cell cycle-correlated morphology
Parent terms: is a lytic vacuole membrane; part of fungal-type vacuole
Aspect: cellular component
Evidence codes: IBA biological aspect of ancestor; IDA direct assay; IEA electronic annotation

Genes annotated directly (5):
- ANIA_04416 (SNAP receptor PEP12): located in, IDA PMID:22135362
- ANIA_00953 (GTR/RAG family Ras-related GTP-binding protein): is active in, IBA; IEA
- ANIA_10338 (putative amino acid transporter): is active in, IBA; IEA
- ANIA_03665 (sulfate transporter family protein): is active in, IBA; IEA | located in, IEA
- ANIA_08796 (Rag GTPase GTR1): is active in, IBA; IEA

Genes annotated directly: is active in, IBA (50):
mon1, ANIA_02053, atg8, ANIA_04990, ANIA_03472, ANIA_00890, ANIA_05821, ANIA_10166, ANIA_03681, ANIA_10221, ANIA_04019, ANIA_01766, atg18, ANIA_08340, ANIA_01423, ANIA_09165, ANIA_10115, ANIA_05198, ANIA_01211, atg22-1, atg22-2, ANIA_10791, ANIA_05720, vp16, ANIA_02070,
ANIA_03888, ANIA_10637, ANIA_10849, ANIA_05606, ANIA_07879, ANIA_07173, ANIA_07839, ANIA_00015, ANIA_05083, ANIA_05857, ANIA_01240, avaA, ANIA_10682, ANIA_02531, mch1, ANIA_02876, ANIA_06623, ANIA_07510, ANIA_08150, ANIA_00201, ANIA_07272, ANIA_02934, ANIA_05856, ANIA_05876, ams1

Genes annotated directly: located in, IEA (15):
yvc1, ANIA_00301, ANIA_04408, ANIA_01545, ANIA_07314, ANIA_01576, ANIA_03898, ANIA_11244, ANIA_04235, ncr1, ANIA_06986, ANIA_02679, ANIA_05632, ANIA_08488, schA

Genes annotated directly: is active in, IBA | located in, IEA (9):
- ANIA_02288 (bifunctional K:H/Na:H antiporter NHX1)
- ANIA_07729 (ATP-binding cassette glutathione S-conjugate transporter YCF1)
- ANIA_00225 (putative ABC bile acid transporter)
- ANIA_00110 (H(+)-transporting V1 sector ATPase subunit D)
- ANIA_06544 (UPF0220 family protein)
- ANIA_03168 (H(+)-transporting V0 sector ATPase subunit d)
- vac8 (protein anchor VAC8)
- ANIA_10563 (alkaline phosphatase)
- ANIA_00471 (protein vcxA)

Genes annotated directly: is active in, IEA (4):
ANIA_01335, ANIA_04477, atg1, hmt1
